Curated Gene Ontology annotations of one organism
Evidence codes: ISS sequence or structural similarity

host cell plasma membrane (cellular component, GO:0020002)
- hol (Antiholin): located in, ISS

Organism: Listeria phage A500
